Gene set: PMC7797946-mmc3.xlsx-Rat Mouse Human Spc-Spc Rat Mouse Human Up 2-3 uP 3-4 Enriched
Species: Homo sapiens
Database: Enrichr library Rummagene signatures
Study: PMC7797946
Set type: gene sets mined from supplementary tables of open-access papers
Resource: https://rummagene.com/

Labelled up (42):
- ARFGAP3 (ARF GTPase activating protein 3)
- ART3 (ADP-ribosyltransferase 3 (inactive))
- BAZ1A (bromodomain adjacent to zinc finger domain 1A)
- CALM2 (calmodulin 2)
- CCDC172 (coiled-coil domain containing 172)
- CCDC181 (coiled-coil domain containing 181)
- CCP110 (centriolar coiled-coil protein 110)
- CCT6B (chaperonin containing TCP1 subunit 6B)
- CKLF (chemokine like factor)
- CLGN (calmegin)
- COX8C (cytochrome c oxidase subunit 8C)
- DNAL1 (dynein axonemal light chain 1)
- DYNC2H1 (dynein cytoplasmic 2 heavy chain 1)
- FAM216A (family with sequence similarity 216 member A)
- FAM228A (family with sequence similarity 228 member A)
- FAM229B (family with sequence similarity 229 member B)
- GGA1 (golgi associated, gamma adaptin ear containing, ARF binding protein 1)
- GRK4 (G protein-coupled receptor kinase 4)
- HSPA2 (heat shock protein family A (Hsp70) member 2)
- IFT81 (intraflagellar transport 81)
- LCA5L (lebercilin LCA5 like)
- LDHC (lactate dehydrogenase C)
- LRRIQ3 (leucine rich repeats and IQ motif containing 3)
- LYPD4 (LY6/PLAUR domain containing 4)
- MDC1 (mediator of DNA damage checkpoint 1)
- MORN2 (MORN repeat containing 2)
- MPC2 (mitochondrial pyruvate carrier 2)
- MTCH2 (mitochondrial carrier 2)
- NEK2 (NIMA related kinase 2)
- NKAPL (NFKB activating protein like)
- PTPMT1 (protein tyrosine phosphatase mitochondrial 1)
- RPL39L (ribosomal protein L39 like)
- SHCBP1L (SHC binding and spindle associated 1 like)
- SNX14 (sorting nexin 14)
- SPAG16 (sperm associated antigen 16)
- SPATA22 (spermatogenesis associated 22)
- SPDYA (speedy/RINGO cell cycle regulator family member A)
- STK31 (serine/threonine kinase 31)
- SUGP2 (SURP and G-patch domain containing 2)
- SYCP1 (synaptonemal complex protein 1)
- TESMIN (testis expressed metallothionein like protein)
- ZPBP (zona pellucida binding protein)
